# DDX41-related hematologic malignancy predisposition syndrome

Organism: Homo sapiens
Source: Orphanet rare diseases and associated genes

A rare inherited cancer-predisposing syndrome characterized by adult onset of hematologic malignancies mainly affecting the myeloid lineage (such as myelodysplastic syndrome and/or acute myeloid leukemia), less frequently lymphoid malignancies. Some patients have been reported to develop granulomatous or immune disorders (including sarcoidosis, systemic lupus erythematosus, asthma, eczema, or juvenile arthritis) before or in the absence of hematologic malignancies.

Associated genes (1):
- DDX41 (DEAD-box helicase 41): major susceptibility factor, PMID:26712909 PMID:25920683

Identifier: ORPHA:488647
Parent terms: is a Inherited hematologic cancer-predisposing syndrome
